# viral translational readthrough

Organism: Sus scrofa
Source: Gene Ontology annotations
Aspect: biological process
Evidence codes: IEA electronic annotation

The continuation of translation of a viral mRNA beyond a stop codon by the use of a special tRNA that recognizes the UAG and UGA codons as modified amino acids, rather than as termination codons.

Complexes and other annotated entities (4):
- lncRNA (ENSSSCG00000042862.2): involved in, IEA
- lncRNA (ENSSSCG00035026878.1): involved in, IEA
- lncRNA (ENSSSCG00060064531.1): involved in, IEA
- lncRNA (ENSSSCG00000055438.1): involved in, IEA

Identifier: GO:0039705
Synonyms: viral stop codon readthrough
Parent terms: is a translational readthrough; part of viral translation
